sterol binding
Danio rerio, Gene Ontology annotations

Binding to a sterol, a steroid containing a hydroxy group in the 3 position, closely related to cholestan-3-ol.

Identifier: GO:0032934
Parent terms: is a steroid binding
Child terms with annotated genes: oxysterol binding (10); cholesterol binding (22)
Aspect: molecular function
Evidence codes: IBA biological aspect of ancestor; IEA electronic annotation

Genes annotated directly (1):
- osbpl11 (oxysterol binding protein-like 11): enables, IBA

Genes annotated directly: enables, IEA (4):
npc2.1, scap, osbp2b, osbp

Further genes annotated to more specific terms (28):
- crp2 (C-reactive protein 2)
- crp5 (c-reactive protein, pentraxin-related 5)
- crp7 (C-reactive protein 7)
- erlin1 (ER lipid raft associated 1)
- f2rl2 (coagulation factor II thrombin receptor like 2)
- gpr17 (G protein-coupled receptor 17)
- gpr183a (G protein-coupled receptor 183a)
- gpr183b (G protein-coupled receptor 183b)
- gpr34l (G protein-coupled receptor 34 like)
- insig1 (insulin induced gene 1)
- npc1 (Niemann-Pick disease, type C1)
- osbp2a (oxysterol binding protein 2a)
- osbpl1a (oxysterol binding protein-like 1A)
- osbpl2a (oxysterol binding protein-like 2a)
- osbpl2b (oxysterol binding protein-like 2b)
- osbpl3b (oxysterol binding protein-like 3b)
- osbpl5 (oxysterol binding protein-like 5)
- osbpl6 (oxysterol binding protein-like 6)
- otop1 (otopetrin 1)
- si:dkey-6n21.13 (si:dkey-6n21.13)
- slc38a9 (solute carrier family 38 member 9)
- smo (smoothened, frizzled class receptor)
- soat1 (sterol O-acyltransferase 1)
- star (steroidogenic acute regulatory protein)
- star2 (steroidogenic acute regulatory protein 2)
- stard3 (StAR related lipid transfer domain containing 3)
- stard4 (StAR related lipid transfer domain containing 4)
- zmp:0000001084 (zmp:0000001084)
